# rno-miR-497-5p

Organism: Rattus norvegicus
Source: miRDB v6.0
Method: targets predicted by MirTarget, scored from 50 to 100; a score above 80 is most likely real

Predicted targets, score 80 to 90 (99):
- Rab10 (RAB10, member RAS oncogene family)
- Sstr3 (somatostatin receptor 3)
- Mylk (myosin light chain kinase)
- Btg2 (BTG anti-proliferation factor 2)
- Hspa4l (heat shock protein family A (Hsp70) member 4 like)
- Mmachc (metabolism of cobalamin associated C)
- Rreb1 (ras responsive element binding protein 1)
- Wsb1 (WD repeat and SOCS box-containing 1)
- Chac1 (ChaC glutathione-specific gamma-glutamylcyclotransferase 1)
- Tp53inp2 (tumor protein p53 inducible nuclear protein 2)
- Med26 (mediator complex subunit 26)
- Cpsf7 (cleavage and polyadenylation specific factor 7)
- Syde2 (synapse defective Rho GTPase homolog 2)
- Kif23 (kinesin family member 23)
- Cdca4 (cell division cycle associated 4)
- Rnf144b (ring finger protein 144B)
- Arih1 (ariadne RBR E3 ubiquitin protein ligase 1)
- Axin2 (axin 2)
- Ret (ret proto-oncogene)
- Sema6d (semaphorin 6D)
- Ddx3x (DEAD-box helicase 3, X-linked)
- Mink1 (misshapen-like kinase 1)
- Slit2 (slit guidance ligand 2)
- Tbl1xr1 (TBL1X/Y related 1)
- Iars1 (isoleucyl-tRNA synthetase 1)
- Man2a2 (mannosidase, alpha, class 2A, member 2)
- Scoc (short coiled-coil protein)
- Map1lc3b (microtubule-associated protein 1 light chain 3 beta)
- Lrig2 (leucine-rich repeats and immunoglobulin-like domains 2)
- S100pbp (S100P binding protein)
- Kif5c (kinesin family member 5C)
- Islr (immunoglobulin superfamily containing leucine-rich repeat)
- Stxbp3 (syntaxin binding protein 3)
- Sec14l4 (SEC14-like lipid binding 4)
- Lurap1l (leucine rich adaptor protein 1-like)
- Sall1 (spalt-like transcription factor 1)
- Atp1b4 (ATPase Na+/K+ transporting family member beta 4)
- Cdc37l1 (cell division cycle 37-like 1)
- Ccnt2 (cyclin T2)
- Glud1 (glutamate dehydrogenase 1)
- Fermt2 (FERM domain containing kindlin 2)
- Synj1 (synaptojanin 1)
- Sptbn2 (spectrin, beta, non-erythrocytic 2)
- Cdk8 (cyclin-dependent kinase 8)
- Kbtbd2 (kelch repeat and BTB domain containing 2)
- Cmpk1 (cytidine/uridine monophosphate kinase 1)
- Cyp26b1 (cytochrome P450, family 26, subfamily b, polypeptide 1)
- Adamts12 (ADAM metallopeptidase with thrombospondin type 1 motif, 12)
- Slc22a20 (solute carrier family 22 member 20)
- Clcn3 (Cl-/H+ antiporter 3)
- Ago1 (argonaute RISC component 1)
- Dclk1 (doublecortin-like kinase 1)
- Fasn (fatty acid synthase)
- Helz (helicase with zinc finger)
- Tbp (TATA box binding protein)
- Omg (oligodendrocyte-myelin glycoprotein)
- Cfap45 (cilia and flagella associated protein 45)
- Pip4p1 (phosphatidylinositol-4,5-bisphosphate 4-phosphatase 1)
- Dixdc1 (DIX domain containing 1)
- Peli3 (pellino E3 ubiquitin protein ligase family member 3)
- Kif1c (kinesin family member 1C)
- Adcy5 (adenylate cyclase 5)
- Lats1 (large tumor suppressor kinase 1)
- Capn6 (calpain 6)
- Ipo7 (importin 7)
- Slc12a2 (solute carrier family 12 member 2)
- Zfp367 (zinc finger protein 367)
- Dync1li2 (dynein, cytoplasmic 1 light intermediate chain 2)
- Tll1 (tolloid-like 1)
- Nup50 (nucleoporin 50)
- Arhgap12 (Rho GTPase activating protein 12)
- Zbtb46 (zinc finger and BTB domain containing 46)
- Socs6 (suppressor of cytokine signaling 6)
- Rapgef2 (Rap guanine nucleotide exchange factor 2)
- Rab9b (RAB9B, member RAS oncogene family)
- Xpo7 (exportin 7)
- Cnot6l (CCR4-NOT transcription complex, subunit 6-like)
- Ccdc28a (coiled-coil domain containing 28A)
- Dsel (dermatan sulfate epimerase-like)
- Zfp105 (zinc finger protein 105)
- Clock (clock circadian regulator)
- Dll1 (delta like canonical Notch ligand 1)
- Dcaf7 (DDB1 and CUL4 associated factor 7)
- Wipi2 (WD repeat domain, phosphoinositide interacting 2)
- Zfhx4 (zinc finger homeobox 4)
- Capza2 (capping actin protein of muscle Z-line subunit alpha 2)
- Rbm6 (RNA binding motif protein 6)
- Ppp1r11 (protein phosphatase 1, regulatory (inhibitor) subunit 11)
- Mob4 (MOB family member 4, phocein)
- Cdc25a (cell division cycle 25A)
- Stradb (STE20 related adaptor beta)
- Btrc (beta-transducin repeat containing E3 ubiquitin protein ligase)
- Mesp2 (mesoderm posterior bHLH transcription factor 2)
- Abtb2 (ankyrin repeat and BTB domain containing 2)
- Apln (apelin)
- Mex3c (mex-3 RNA binding family member C)
- Sec61a1 (SEC61 translocon subunit alpha 1)
- Myt1l (myelin transcription factor 1-like)
- Arhgdia (Rho GDP dissociation inhibitor alpha)

Predicted targets, score 90 to 100 (65):
Tfap2a, Megf8, Tbpl1, Aff4, Smad7, Arl2, Ahcyl2, Ythdc1, Cdk17, Entpd7, Ncs1, Map2k1, Borcs6, C13h1orf74, Prr16, Ywhah, Zfyve1, Pced1a, Tgfbr3, Wee1, Lrrc32, Pafah1b1, Bicd1, Zc2hc1a, Pth,
Ccdc32, C13h1orf21, Usp42, Reep1, Reck, Uqcrq, Nectin1, Polr3f, Tnrc6b, Higd1a, Crebrf, Spsb4, Nup210, Ube4b, Tmem178b, Ccne1, Sepsecs, Pwwp2b, Luzp1, Rai2, Cacul1, Nfatc3, Vegfa, Spta1, Srpra,
Rnf217, Mgat4a, N4bp1, Atp11a, Nuak2, Zbtb39, Ash1l, Erlin2, Colq, Otx1, Tlk1, Wnt7a, Pip4p2, Phf19, Zfp622

Transcript models since retired from RefSeq, score 80 or more (2):
NM_001107005 NM_001107939
